# Slc18b1

Organism: Mus musculus
Source: miEAA, miRTarBase mature

microRNAs (3):
mmu-miR-3109-3p mmu-miR-705 mmu-miR-3076-5p
